ATPase activator activity
Bos taurus, Gene Ontology annotations

Binds to and increases the activity of an ATP hydrolysis activity.

Identifier: GO:0001671
Synonyms: ATPase stimulator activity
Parent terms: is a molecular function activator activity
Aspect: molecular function
Evidence codes: IBA biological aspect of ancestor; IEA electronic annotation; ISS sequence or structural similarity

Genes annotated directly (9):
- DNAJB1 (DnaJ heat shock protein family (Hsp40) member B1): enables, ISS; IEA
- ATP1B1 (ATPase Na+/K+ transporting subunit beta 1): enables, IBA; IEA
- DNAJA2 (DnaJ heat shock protein family (Hsp40) member A2): enables, ISS; IBA
- AHSA2 (activator of HSP90 ATPase homolog 2): enables, IEA; IBA
- TOR1AIP1 (torsin 1A interacting protein 1): enables, IEA; ISS
- DNAJC24 (DnaJ heat shock protein family (Hsp40) member C24): enables, IEA; ISS; IBA
- DNAJB4 (DnaJ heat shock protein family (Hsp40) member B4): enables, ISS; IEA
- ATP1B3 (ATPase Na+/K+ transporting subunit beta 3): enables, IBA; IEA
- DNAJA1 (DnaJ heat shock protein family (Hsp40) member A1): enables, ISS; IBA

Genes annotated directly: enables, IBA (6):
A0A3Q1LUN8, ATP1B2, ATP4B, DNAJA4, DNAJC19, NKRF

Genes annotated directly: enables, IEA (4):
- GTF2H4 (general transcription factor IIH subunit 4)
- HSCB (HscB mitochondrial iron-sulfur cluster cochaperone)
- TOR1AIP2 (torsin 1A interacting protein 2)
- AHSA1 (activator of HSP90 ATPase activity 1)
